Organism: Mus musculus (genes given as human orthologs)
Source: Harmonizome dataset MPO Gene-Phenotype Associations
Set type: phenotype
Association: gene-phenotype associations from phenotyping studies of knockout mice
Measurement: association by various assays depending on phenotype

Genes (8):
CRTAC1 SEMA7A TBR1 ROBO1 MAP3K12 GLI3 POU3F1 ROBO2

Gene list: abnormal olfactory tract morphology
any structural anomaly of the nerve-like, white band composed primarily of nerve fibers originating from the mitral cells and tufted cells of the olfactory bulb, but also containing the scattered cells of the anterior olfactory nucleus (Mammalian Phenotype Ontology, MP_0005237)
Link: http://www.informatics.jax.org/searches/Phat.cgi?id=MP:0005237
